mmu-miR-7007-3p
Mus musculus, DIANA-TarBase v9

Targets supported by HITS-CLIP (1):
- Fxyd5 (FXYD domain-containing ion transport regulator 5)
